DD4
Caenorhabditis elegans, WormBase anatomy annotations

Ventral cord motor neurons, reciprocal inhibitors, chnage synaptic pattern during postembryonic development

Identifier: WBbt:0004826
Parent terms: is a DD neuron; is a ventral cord neuron

Genes expressed here (24):
- C56G2.4 (uncharacterized protein): enriched, WBPaper00061340; WBPaper00066550
- ced-10 (Ras-related protein ced-10): WBPaper00005004
- cle-1 (Collagen alpha-1(XVIII) chain;Endostatin domain-containing protein;Fibronectin type-III domain-containing protein): enriched, WBPaper00061340; WBPaper00061651; WBPaper00066550
- cnd-1 (Neurogenic differentiation factor 1): WBPaper00059932 | enriched, WBPaper00061340
- coq-8 (Atypical kinase coq-8, mitochondrial): WBPaper00027036
- dop-3 (Dopamine receptor 3): WBPaper00060815
- F14B8.5 (Prion-like-(Q/N-rich)-domain-bearing protein;Protein kinase domain-containing protein): enriched, WBPaper00061651; WBPaper00066550
- F15G9.1 (Suppressor protein SRP40): enriched, WBPaper00061340; WBPaper00066550
- F26F12.8 (uncharacterized protein): enriched, WBPaper00061340; WBPaper00066550
- flp-13 (SPSAVPLIRF-amide): WBPaper00060815 | enriched, WBPaper00061340
- flp-3 (TPLGTMRF-amide): WBPaper00060815
- ina-1 (Integrin alpha ina-1): WBPaper00057276
- kin-20 (Casein kinase I isoform delta): WBPaper00059048
- lev-8 (AcetylCholine Receptor): WBPaper00025035
- lin-39 (Homeobox protein lin-39): WBPaper00059042; WBPaper00060123; WBPaper00062521 | enriched, WBPaper00061340
- lin-41 (Protein lin-41): WBPaper00061922
- mab-5 (Homeobox protein mab-5): WBPaper00060123; WBPaper00062521 | enriched, WBPaper00061340; WBPaper00066550
- npr-1 (Neuropeptide receptor npr-1): WBPaper00005157
- T20B3.14 (Neuropeptide-Like Protein): enriched, WBPaper00061340; WBPaper00061651; WBPaper00066550
- ttr-39 (Transthyretin-like family protein): enriched, WBPaper00061340; WBPaper00061651; WBPaper00066550
- unc-25 (Glutamate decarboxylase;Glutamate decarboxylase 1): WBPaper00003350; WBPaper00003619; WBPaper00050266; 2 more | enriched, WBPaper00061340; WBPaper00061651
- unc-30 (Homeobox domain-containing protein;Homeobox protein unc-30): WBPaper00059042; WBPaper00060123 | enriched, WBPaper00061340; WBPaper00061651
- unc-46 (Lysosome-associated membrane glycoprotein 5): WBPaper00050266; WBPaper00060815 | enriched, WBPaper00061340; WBPaper00061651
- unc-47 (Vesicular GABA transporter): WBPaper00002911; WBPaper00003619; WBPaper00050266 | enriched, WBPaper00061340; WBPaper00061651

Genes expressed here: WBPaper00060123 | enriched, WBPaper00061340 (6):
zag-1, ceh-44, ceh-13, ceh-48, unc-62, dve-1

Genes expressed here: WBPaper00060123 (15):
- irx-1 (Putative iroquois-class homeodomain protein irx-1)
- ceh-88 (Homeobox domain-containing protein)
- ceh-89 (Homeodomain-only protein)
- ceh-100 (Homeobox domain-containing protein)
- ceh-39 (Homeobox protein ceh-39)
- nsy-7 (Transcription factor nsy-7)
- ceh-74 (Homeobox domain-containing protein)
- ceh-18 (Homeobox protein ceh-18;POU domain protein)
- ceh-20 (Homeobox protein ceh-20)
- ceh-41 (Homeobox domain-containing protein)
- ceh-30 (Homeobox protein ceh-30)
- ceh-58 (Homeobox domain-containing protein)
- ceh-21 (Homeobox protein ceh-21)
- ceh-38 (Homeobox protein ceh-38;One cut domain family member)
- ceh-82 (Homeobox domain-containing protein)

Genes expressed here: enriched, WBPaper00061340 (256):
aat-8 abu-4 acr-12 acr-14 acr-9 aex-3 alr-1 appg-2 asp-4 atf-2 attf-4 B0034.1 B0273.1 B0286.1 bar-1 ben-1 bkip-1 C03A3.1 C05D10.4 C09F5.3 C11H1.7 C13F10.1 C14A11.6 C14B4.2 C26D10.6
C27D6.3 C29H12.6 C35E7.4 C42D4.18 C44C10.5 C49C3.8 C56E6.2 calf-1 cam-1 casy-1 cccp-1 ccdc-149 cdh-4 cdka-1 ceh-16 ces-1 cla-1 clip-1 cln-3.3 cmd-1 cpg-8 cpi-2 cwn-1 cwn-2 cysl-1
dma-1 dnj-16 dsh-1 egl-21 ehs-1 elt-1 F07A5.4 F08F3.1 F10E7.9 F11A10.5 F11E6.10 F21A9.2 F22B8.7 F26F12.3 F31D4.8 F35E2.2 F38B6.6 F39B2.3 F41C3.7 F43G6.4 F45E1.1 F47E1.4 F52B10.3 F52G3.1 F53C3.4
far-1 far-2 fbxa-152 fbxa-157 fbxa-167 fbxb-43 fbxc-48 flwr-1 fmi-1 fozi-1 frpr-6 glr-5 goa-1 gpc-2 gpr-158 gsa-1 H37A05.4 hbl-1 hil-1 hinf-1 his-41 hlh-17 hlh-32 hmg-11 hot-9
hpo-36 iglr-3 inpp-1 jip-1 jkk-1 jnk-1 K01A2.4 K05B2.2 K08E7.6 K09F6.13 lat-1 lbp-1 lbp-3 lev-1 lev-10 lfi-1 lim-6 lin-1 lmn-1 M03E7.1 M03F4.6 madd-2 magu-3 max-1 mec-7
mfsd-6 mig-1 mig-14 mkk-4 molo-1 mom-5 mps-2 msa-1 ncam-1 nlr-1 nmtn-1 npr-34 nrsn-1 nssp-57 nssp-58 nssp-60 nssp-84 oac-32 pdxk-1 phac-1 plx-2 pod-1 ppk-2 ppm-1.H prkl-1
ptp-3 ptr-20 ptrg-1 pxn-1 R02F2.1 R04B3.2 R05G6.10 R10E12.2 R11G1.7 R74.8 rab-3 rabi-1 ras-1 rgs-2 ric-19 ric-3 ric-4 rig-6 rpm-1 rpy-1 sad-1 sbt-1 sdn-1 skpo-1 snf-11
snn-1 snt-1 sod-5 spig-12 srh-125 srh-271 sro-1 sru-24 srw-73 sto-2 strl-1 sue-1 sulp-8 svop-1 syd-1 syd-9 syg-1 T04B8.1 T04F8.9 T10B5.4 T24D5.2 T25D10.4 T25F10.3 T27E4.1 T28D9.1
tba-1 tbc-18 tbc-7 tlp-1 tsp-20 ttyh-1 twk-23 twk-30 twk-7 uev-1 ugt-50 unc-1 unc-104 unc-14 unc-16 unc-24 unc-3 unc-40 unc-41 unc-6 unc-69 unc-71 unc-80 vab-23 VM106R.1
W01C8.5 W05H12.1 W08A12.3 wrk-1 Y116F11A.6 Y17D7C.6 Y32H12A.1 Y34D9A.8 Y37E11AL.1 Y37F4.7 Y39B6A.7 Y47A7.2 Y47D9A.1 Y51H4A.1 Y54E10BL.3 Y54G2A.26 Y55B1AR.2 Y57G11C.22 Y67H2A.10 Y73F8A.5 Y92H12BM.1 ZC21.10 ZC434.3 ZC443.3 ZC449.8
ZC8.6 ZK1010.10 ZK1067.4 ZK131.11 ZK287.1 zmp-5

Genes expressed here: enriched, WBPaper00061340; WBPaper00061651 (24):
- madd-4 (Protein madd-4)
- pfn-1 (Profilin-1)
- Y64G10A.7 (Multiple epidermal growth factor-like domains protein 6)
- glna-3 (Putative glutaminase 3)
- tpan-1 (Antitoxin)
- F28E10.1 (BZIP_Maf domain-containing protein;Flocculation protein FLO11-like;IF rod domain-containing protein;Muscle M-line assembly protein unc-89;Titin;Titin-like;Transposase)
- oig-1 (Immunoglobulin domain-containing protein oig-1)
- nssp-19 (Neuropeptide-Like Protein)
- D1079.1 (G_PROTEIN_RECEP_F1_2 domain-containing protein)
- chdp-1 (Calponin homology domain-containing protein)
- mab-9 (T-box protein 12)
- unc-115 (Actin-binding lim zn-finger protein limatin involved in axon guidance)
- ZK54.3 (MFS transporter)
- lntl-1 (LIN-24 (Twenty-four) Like)
- tsp-7 (Tetraspanin)
- ilys-4 (lysozyme)
- C06E7.2 (uncharacterized protein)
- twk-46 (Two pore potassium channel protein sup-9)
- flp-15 (FMRF-Like Peptide)
- unc-18 (Acetylcholine regulator unc-18)
- unc-76 (MitMem_reg domain-containing protein;UNC-76)
- rilp-1 (RILP-like protein 1)
- nssp-12 (Neuropeptide-Like Protein)
- H14E04.3 (Bestrophin homolog)

Genes expressed here: enriched, WBPaper00061651 (42):
aat-3 C46C2.2 cah-2 cebp-1 ctc-2 ctc-3 E04F6.10 ears-1 eat-6 F21D12.3 F46A8.13 F54E12.2 F58F9.1 hsp-70 ida-1 kcc-2 M04F3.4 mua-3 nac-3 nlp-15 nlp-78 nssp-7 pck-1 R05D7.3 rskn-1
smvt-1 snb-1 spi-4 T05H10.1 T13A10.2 tent-5 twk-43 ubq-1 unc-70 W07E11.1 Y43F8B.2 Y53F4B.45 Y54E2A.10 Y67D8C.9 zip-2 ZK121.2 ZK380.6

Genes expressed here: enriched, WBPaper00066550 (54):
npr-27 unc-77 H01G02.3 unc-68 T13H5.1 lin-45 T01G1.2 cup-5 Y44A6D.5 spv-1 T23F2.3 mca-2 K09H9.9 sym-2 pbo-1 F55C12.4 npr-29 T19C3.3 F43C9.2 hot-6 glr-4 del-1 sptf-2 cutl-19 sprr-2
Y55B1BR.6 snt-6 gar-3 lect-2 gpa-13 lin-17 pfkb-1.1 Y43F8B.1 C25E10.10 npr-26 nlp-8 nlp-14 T01G6.1 gar-2 F13D12.8 srw-86 lgc-35 nex-1 DH11.5 R13A5.15 ser-7 C17H11.1 C08G9.1 gnrr-3 F46C5.4
K07A12.8 mec-2 fbxc-53 kcnl-1
